# membrane trafficking variant WBPhenotype:0001833

Organism: Caenorhabditis elegans
Source: WormEnrichr library Phenotypes WormBase 2018
Set type: genes associated with a phenotype

Genes (21):
his-65 acs-1 tat-5 chat-1 folt-1 crp-1 his-57 his-68 trcs-1 Y32F6B.5 vha-11 his-47 21ur-15248 ostb-1 rab-11.1 chs-1 rab-5 his-61 lpin-1 csn-6 trcs-2
